microRNA set: LBR
Species: Homo sapiens
Database: miEAA, NPInter mature

microRNAs (186):
hsa-miR-181d-5p, hsa-miR-23c, hsa-miR-548p, hsa-miR-181b-5p, hsa-miR-4297, hsa-miR-130b-3p, hsa-miR-504-5p, hsa-miR-30e-3p, hsa-miR-410-3p, hsa-miR-181c-3p, hsa-miR-1179, hsa-miR-197-3p, hsa-miR-224-3p, hsa-miR-27a-3p, hsa-miR-548h-5p, hsa-miR-559, hsa-miR-4327, hsa-miR-146a-3p, hsa-miR-4272, hsa-miR-3182, hsa-miR-222-3p, hsa-miR-361-3p, hsa-miR-3163, hsa-miR-767-3p, hsa-miR-4270,
hsa-miR-520h, hsa-miR-521, hsa-miR-516a-3p, hsa-miR-31-3p, hsa-miR-429, hsa-miR-888-3p, hsa-miR-486-3p, hsa-miR-373-3p, hsa-miR-199b-3p, hsa-miR-3153, hsa-miR-603, hsa-miR-200c-3p, hsa-miR-27b-3p, hsa-miR-221-3p, hsa-miR-548d-3p, hsa-miR-632, hsa-miR-135a-5p, hsa-miR-323a-3p, hsa-miR-548w, hsa-miR-520d-3p, hsa-miR-548x-3p, hsa-miR-33a-3p, hsa-miR-409-3p, hsa-miR-1183, hsa-miR-576-3p,
hsa-miR-345-5p, hsa-miR-4280, hsa-miR-375-3p, hsa-miR-330-3p, hsa-miR-205-3p, hsa-miR-3065-3p, hsa-miR-516b-3p, hsa-miR-520g-3p, hsa-miR-181a-3p, hsa-miR-4262, hsa-miR-491-3p, hsa-miR-2052, hsa-miR-1257, hsa-miR-192-3p, hsa-miR-656-3p, hsa-miR-3128, hsa-miR-548a-5p, hsa-miR-148a-3p, hsa-miR-216b-5p, hsa-miR-885-3p, hsa-miR-339-3p, hsa-miR-101-3p, hsa-miR-10a-3p, hsa-miR-186-3p, hsa-miR-1324,
hsa-miR-548b-3p, hsa-miR-3161, hsa-miR-1284, hsa-miR-342-3p, hsa-miR-607, hsa-miR-381-3p, hsa-miR-454-3p, hsa-miR-1278, hsa-miR-548n, hsa-miR-892b, hsa-miR-302c-3p, hsa-miR-152-3p, hsa-miR-548a-3p, hsa-miR-19b-2-5p, hsa-miR-141-3p, hsa-miR-548k, hsa-miR-30d-3p, hsa-miR-641, hsa-miR-20a-3p, hsa-miR-2053, hsa-miR-135b-3p, hsa-miR-148b-3p, hsa-miR-335-3p, hsa-miR-338-3p, hsa-miR-142-3p,
hsa-miR-548g-3p, hsa-miR-100-3p, hsa-miR-24-2-5p, hsa-miR-340-3p, hsa-miR-664a-3p, hsa-miR-1248, hsa-miR-499a-3p, hsa-miR-3666, hsa-miR-130a-3p, hsa-miR-1290, hsa-miR-1283, hsa-miR-199a-3p, hsa-miR-561-3p, hsa-miR-200a-3p, hsa-miR-4284, hsa-miR-548o-3p, hsa-miR-548u, hsa-miR-655-3p, hsa-miR-302b-3p, hsa-miR-378a-3p, hsa-miR-4307, hsa-miR-19b-1-5p, hsa-miR-23b-3p, hsa-miR-513b-5p, hsa-miR-187-3p,
hsa-miR-506-3p, hsa-miR-548f-3p, hsa-miR-548c-3p, hsa-miR-4295, hsa-miR-493-3p, hsa-miR-200b-3p, hsa-miR-4310, hsa-miR-541-3p, hsa-miR-223-3p, hsa-miR-10b-3p, hsa-miR-30b-3p, hsa-miR-19a-3p, hsa-miR-384, hsa-miR-524-3p, hsa-miR-4251, hsa-miR-301a-3p, hsa-miR-302f, hsa-miR-573, hsa-miR-2115-3p, hsa-miR-590-3p, hsa-miR-548j-5p, hsa-miR-495-3p, hsa-miR-103a-2-5p, hsa-miR-448, hsa-miR-770-5p,
hsa-miR-182-3p, hsa-miR-643, hsa-miR-218-2-3p, hsa-miR-891b, hsa-miR-202-3p, hsa-miR-1185-5p, hsa-miR-129-2-3p, hsa-miR-16-1-3p, hsa-miR-4288, hsa-miR-485-3p, hsa-miR-1305, hsa-miR-23a-3p, hsa-miR-296-3p, hsa-miR-144-3p, hsa-miR-105-3p, hsa-miR-505-3p, hsa-miR-522-3p, hsa-miR-302d-3p, hsa-miR-218-1-3p, hsa-miR-217-5p, hsa-miR-300, hsa-miR-450b-3p, hsa-miR-665, hsa-miR-616-3p, hsa-miR-301b-3p,
hsa-miR-548v, hsa-miR-548e-3p, hsa-miR-4282, hsa-miR-543, hsa-miR-30a-3p, hsa-miR-30c-1-3p, hsa-miR-1323, hsa-miR-513a-3p, hsa-miR-483-3p, hsa-miR-9-3p, hsa-miR-548i
